Organism: Mus musculus
Source: TFLink, small- and large-scale evidence (part 2 of 5)

Targets, continued:
Nf1, Rnf115, Parpbp, Capn15, Wdr77, Zfp207, Braf, Ssmem1, Entpd3, Rfc5, Pstpip2, Alx1, Arhgap45, Kif14, Zbtb38, Ktn1, Abcg4, Tmem44, Atp8b3, Irx5, Acads, Zfp329, Dnase1, Akap11, Gramd2a,
Sgcb, Pars2, Cwc22, Iftap, Prps1, Fgf22, Cyb5r1, Pard3, Csrnp2, Crlf3, Map6d1, Gm10720, Il4, Rorc, Tnk1, Rmc1, Iqgap2, Xab2, Cacng3, Slx9, Mybl2, Kmt2e, Khdrbs2, Pgp, Ppp2r2a,
Rpp25l, Susd1, Map3k10, Oxa1l, Zfp110, Dynlrb1, Cyb561d1, Cdyl2, Zfp623, Bcor, Tuba1c, Srp9, Ttc3, Phf13, Tmem106a, Kmt5b, Nfyb, Senp5, Zcchc24, Srcap, Mrpl22, Msln, Snai3, Pyroxd2, Kansl1l,
Wdr46, Acd, Hoga1, Cmss1, Mtm1, Tafa2, Dap3, Evc2, Ip6k1, Cep68, Elac1, Echs1, Prr12, Vrk3, Egfl6, Kiaa0895, Cd93, Cdc37, Tead2, Klk11, Rpgrip1, Bend3, Nfyc, Rangrf, Sdk1,
Brd8dc, Inca1, Fank1, Sema3e, Rela, Rnf227, Prkcq, Loxhd1, Lyzl6, Dop1b, Sv2a, Tmem260, Fam53a, Eva1a, B3gnt5, Odc1, Hhip, Alg14, Stk26, Bet1l, Gm49342, Pacc1, Zfas1, Btg1, Scp2,
Mapk8ip2, Lrrfip2, Kctd21, Pxylp1, Ankle2, Ankrd53, Tspan15, Blcap, Irs3, Cmtm8, Isoc2b, Il6, Mageb3, Kcns1, Zfp985, Supt3, Gm13090, Vdac2, Phtf2, Plag1, Nhp2, Lysmd2, Ano2, Tnfaip8l1, Ptgfr,
Celsr2, Gas1, Ldlrad3, Sdf4, Fgf4, Aven, Washc3, Evi5, Wnt7a, Il22ra1, Fyb2, Mmp14, Nup93, Mgst2, Gm1043, Psmd8, Gpd2, Cdc42se2, Gm28305, Galnt2, Emid1, Ptpa, Wdr81, Hip1r, Rilp,
Stxbp3, Hunk, Nt5c1a, Meis3, Pipox, Calm1, Gm3411, Esco2, Col4a3, Adgrl2, Sidt2, Acaa1b, Ppil2, Nme3, Mmd, Pthlh, Extl3, Pvalb, Cks2, Tbk1, Sfmbt1, Zdhhc22, L3mbtl2, Ggnbp2, Pde4a,
Dusp11, Ca10, Pick1, Nop53, Ptp4a2, Mbnl1, Tnni3, Fbxl18, Hars1, Hhat, Sh3bp5, Epha2, Gucd1, Kcng4, Rarb, Donson, Cercam, Acvr2a, Ccdc107, Gpsm1, Plb1, Trp53rkb, Tmt1a, Cep44, Pcm1,
Nckap1, Pif1, Nrep, Zbtb7c, Rpp40, Sord, Chuk, Ubl4a, Nhlrc2, Kcnip1, Polr1c, H2-T5, Wdr36, Zfp947, Tmem41b, Cdk10, H2ac21, Mrps33, Agbl5, Nos3, Stk38l, Morc2a, Chek1, Zmynd10, Atg2a,
Or4f14b, Psmg1, Ryr1, Bsg, Zfp618, Ubr2, Ifi30, Lgals9, Krtap10-27, Dbndd2, Tpra1, Lhfpl6, Shisal1, Gpr165, Nudt2, Anks3, Gdf9, Dnajb2, Gdf15, Epha8, Stk17b, Setbp1, Vil1, Lgals3bp, Ubxn2b,
Pla2g12b, Stam, Slc25a39, Pola1, Sh2d4a, Asic1, Rcc1l, Mlh1, Greb1l, Bola2, Ackr3, Timmdc1, Nat8f1, Aldoa, Rasl2-9, Plpp1, Wdr24, Pck2, Bbof1, Sit1, Neurl1a, Cfap298, Lamtor5, Csgalnact1, H2bc7,
Irf7, Gfap, Spmip8, Anp32b, Col9a2, Tmem240, Plekha8, Mettl4, Npc2, Sorl1, Slc35h1, Zcchc14, Nup58, Srp68, Rasl10b, Fosl1, Epha7, Map3k6, Polr2d, Prss33, Oaz1, 9130008F23Rik, Fbrsl1, Smyd3, Lrrc8a,
Dlgap5, Zfp449, Tstd2, Trub2, Fbxl7, Grk5, Opn1sw, Cdc42ep5, Zfp689, Prr11, Hnf4a, Bmpr1b, Prss36, Zfp831, Kbtbd12, Trappc2, Pde7a, Fbxo10, Ubap1, Sstr1, Srrd, Specc1l, Tnfaip8, Copg1, Mrpl9,
Plekhg3, Psip1, D8Ertd738e, Kifc1, Rnf152, Gm10837, Aamdc, Tpd52l1, Atp6v1e2, Fam199x, Gdf5, Septin11, Eif2a, Hccs, Ercc6l, Steap2, Prdm9, Socs5, Adgrf5, 9430097D07Rik, Crocc2, Gsto2, Or10ak16, Myl3, Cyp2c23,
Atf1, Aopep, Adra2b, Arl8a, Clcn2, Rnf26rt, Pcbd2, Hs3st3b1, Oxtr, Pdap1, Katnb1, Taf3, Ciita, Golph3l, Filip1l, Calca, S1pr1, Rab1b, Eya3, Capn12, Nenf, Ccnk, Arrb2, Snapc2, Glp2r,
Kif19a, Rexo1, Nrg2, Sf3b1, Pdcl, Nanog, Gnpat, Prps1l3, Adgra3, Nim1k, Grp, Arhgef19, Sapcd1, Abcc12, Serpinb9, Bloc1s4, Smim17, Prdx5, Abi1, Alkbh7, Pnpla5, Paip1, Zfp358, Lhx5, Sp6,
Zfp142, Esr1, Rhbdf2, Acsl5, Grk4, Map3k1, Ccdc63, Tmem43, Marchf9, Dennd10, Oxct2b, Ccdc57, Ift46, Rabggtb, Skap2, Epc2, Itm2a, Marchf4, Prkdc, Atrn, Btc, Arhgef17, 9130230L23Rik, Mgat5, Marchf3,
Ascl5, Slc6a13, Nr2e1, Slc38a2, Zswim8, Prpf39, Magoh, Supt7l, Pole2, Twist1, Twnk, Cbln4, Plekho1, Trmt44, Hilpda, Lmnb1, Sik3, Cry2, Chst13, Crtc2, Kank2, Oxld1, Capn9, Rusf1, Fas,
Rnf10, Mef2d, Ssr2, Trmt112, Psma4, Mau2, Lrrc3, Cd74, Zkscan17, Dhrs11, Phip, Cdh12, Chd3, Vps41, Frs3, Poll, Nsun7, Lonp2, Syne1, Dusp23, Rasa1, Hspg2, Gpr85, Ca4, Mpv17,
Spz1, Rnf126, Zfp414, Kyat3, B4galnt3, Kcne3, Sntg1, Mcm2, Phlpp2, Gnai3, Krt222, Alg9, Preb, Atg14, Ei24, Ccn1, Ctsa, Myl6b, Plod2, Ascc1, Mrpl18, Mapk6, Alg5, Plekhf1, Src,
D17H6S53E, Cenpp, Kcne1, Zdbf2, Fam221a, Setd2, Gpr146, Cplane2, Slc25a41, Prok1, Susd3, Trim58, Dph7, Ptpn7, Clip4, Trpt1, Fgd4, Ankef1, Dbn1, Cdx4, Oser1, Wdr44, Lgals1, Sdhb, Dnah6,
Ngf, Nr2f2, Hps3, Kctd13, Elfn1, Yaf2, Tmem119, Slc16a4, Rfk, Or9g20, Hsbp1, Rab4a, Bche, Cpsf1, Rigi, Mrpl46, Ap1ar, Lrrc8d, Rpl28, 4933428G20Rik, Dync2h1, Gabrb1, Numbl, Ppil1, Kbtbd11,
Abcc2, Hectd4, Cxxc4, Ska3, Micall2, Nars1, Trip12, Dync1i2, Scmh1, Eif3j2, Tspan9, Otor, Kcna7, Gm527, Nfkb2, Creb1, Tnnt2, Ppp1r21, Tyw3, Id3, Cetn3, Cfap20dc, Pcdh19, Or9s14, Atxn1l,
Cers4, Tac1, Tomm34, Plcxd1, Rab3d, Tent5c, Rc3h1, Tmem216, Nr3c2, Sh3yl1, Oat, Plxnb2, Ccdc120, Cbx7, Lmln, Prkd3, Fbxl9, Pals1, Alg10, Dhrs3, Bcl2l1, Ahcyl2, Tmem72, Atg3, Txnl1,
Pcyt2, Sh3pxd2b, Nphp3, Fstl1, Cept1, Ncor2, Ints4, Plec, Tcte2, Pisd, Cnot12, Aktip, Nrm, Pld1, Ginm1, Xkr5, Pkm, Sumf2, Qki, Zfp51, Rrp9, Mnat1, Lin37, Ciao2a, Mettl23,
Map3k14, Or2bd2, BC030500, Ncapg, Col6a2, Zfp764, Coro2b, Slc60a1, Zfp948, Xpot, Grcc10, Sec13, Ltb, Sephs2, Gprin1, Lman2l, Dhcr24, Itga10, Hydin, Zfp426, Fbxo32, B4gat1, Skor1, Mageh1, Slc17a7,
Gnmt, Mtdh, Nxpe3, Rpl39, Nanp, Vps53, Xrn2, Pot1a, Aldh4a1, Relt, Cdh3, Sf1, Stard9, Zfr2, Pacsin2, Rps18, Ptpn1, Ptbp3, Crppa, Coq10a, Ptprz1, Kif17, Catsperg2, Tsen15, Hmgcll1,
Ash2l, Atr, Hoxd4, Ttf2, Syk, Tmem129, Pip5k1b, Prpf31, Ulk2, Zfp982, Ptgdr, Ifi44l, Rerg, Imp4, Napepld, Iqsec3, Eif3d, Gusb, Akap6, Maoa, Fbxo15, Wars1, Ccdc34, Gemin7, Rad51,
Hmgcr, Rph3a, Mapk11, Lrp5, Arpin, Raph1, Spc25, Abcb1a, Gja5, Gk5, Csf2, Haus8, Ggta1, Cpne2, Pla2r1, Sphk2, 1700003F12Rik, Rspo1, Ube2d2a, Dcps, Eif3e, A030005K14Rik, Abcg2, Ywhaz, Adam11,
Ppfia4, Cd9, Tvp23b, Orc4, Dnhd1, Plxna2, Ccdc86, Zdhhc17, Glra2, Rfx6, Htr7, Phf23, Eif4b, Caprin1, Esrp2, Naa40, Itpripl1, Spin1, Chmp3, Dnah7c, Gm43552, Aig1, Ankrd39, Khnyn, Dennd6a,
Tssk3, Dnmt3l, Rev3l, 4930503L19Rik, Thap11, Sumo3, Rgl1, Gpank1, Zswim9, Cfap46, Filip1, Sgk1, Chn1, Spdye4a, Cyp2w1, Ankrd33b, Kmt5a, Tctn3, Prdm8, Myl9, Acad12, Mrps7, Nr1h3, Ric8b, Bglap2,
Cntd1, Fdx1, Ccnyl1, Susd2, Lonrf1, Hace1, Ranbp1, P3r3urf, Suclg2, Plekha6, 4930408O17Rik, Tspan6, Cpxm2, Aldh1l1, Zfp830, Abhd10, Usp33, Ccnt1, Abracl, Tmem65, Slc2a13, Adck5, Dop1a, Mt2, Cd244a,
Arhgef4, Mas1, Dclk3, Fbxo38, Ramac, Ppp3cb, Prcd, Unc5a, Pomt1, Ube2e1, Magi1, Meox2, Gm20521, Taf1a, Htr3a, Smc2, Pbx4, Rab35, Nap1l5, Cops8, Sh3gl2, Icosl, Elovl1, Erich3, Saxo5,
Prr33, Klhdc1, Col9a3, Rapgefl1, Pih1d1, Srsf6, Nfx1, Cep162, Ipo9, Lrit1, Psmg4, Ccnh, Tnni2, Mgll, Tpgs2, Col5a1, Vwf, Mtcp1, Tceal3, H2bc18, Ubap2l, Il27, Iqce, Serpini1, Eif3c,
Prss50, Trpv5, Pelp1, Grk6, H2bc3, Sgtb, AW554918, Slc16a12, Limk2, Dennd1c, Itpkb, Endov, Pbk, Rab5c, Stox1, Ptpn3, Marcks, Ltn1, Bclaf1, Mllt1, Thtpa, Nop2, Acat1, Ctnna1, Drd1,
Phkb, Nup62cl, Upk3a, Zfyve28, Fbxl16, Htr2c, Oxr1, Nkx6-3, Selenoo, Smim1, Rnf113a1, Bclaf3, Get1, Gla, Or6f2, Rnd3, Pnma1, Ciao1, Gm973, Rab3a, Pam16, Rpl6, Psd4, Nit1, Igfbp7,
Pfn3, Larp1b, Kif13b, Eddm13, Etl4, Wfdc3, Tut1, Miip, Nqo2, Sh3gl3, Rtp4, Hoxa11, Ppp1r1a, Spata2l, Zp2, Spopl, Itgb1bp1, Mef2b, Adcy7, Or10g3, Slc25a31, Rac1, Or6d12, Gm20671, Ceacam1,
Dnajb12, Zmym2, Urad, Tnnt1, Hoxa10, Cntnap5c, Slc4a5, Htatsf1, Ppfia2, Drd5, Rhcg, Acaa2, Insc, Pik3r2, Fgf17, Casp9, Rbm47, Bcl6b, Bmp10, Luc7l, Pi4ka, Ebag9, Stat5a, Arhgef7, Adgre5,
Tspan33, Txnrd1, 4930447C04Rik, Tgfbr1, Dazap1, Muc4, Gamt, Socs7, Brox, Tfap2c, Fam240a, Ctxn1, Mink1, Hmmr, Tmem62, Myh13, Cfap44, Polr3g, Slc10a3, Igf2bp3, Cops9, Inpp5k, Tmem33, Tnfsf13, Satb2,
Paxip1, Pogk, Cntnap4, Pet100, C730034F03Rik, Cbs, Piezo2, Rin3, Slc24a2, Gas2l2, Prss38, Col19a1, Capns1, Eaf2, Dact2, Cd55b, Bst1, Mccc2, Bgn, Bax, Cacnb4, Dis3, Ntsr2, Mrpl20, Ttc1,
Tbc1d24, Zbtb24, Hmox1, Cimap1d, Anxa4, Entpd1, Zranb2, Rprm, Mlip, Tfdp2, Mapk13, Bloc1s3, Arhgap22, Arl14ep, Id4, Masp1, Enpp4, Ap3b1, Tmed1, Mrpl58, Crybg2, Chd9, Tektl1, Grid2ip, Hoxc6,
Hnrnpd, Noxo1, Pfkfb4, Dsn1, Ndufaf3, Dnm3, Terf1, Mtcl1, Pitrm1, Pid1, Gm8281, Prph, Tshz2, Yars2, Chst7, Tmem243, Dusp8, Lhfpl4, Stx3, Pop7, Tmc5, Trabd2b, Cd19, Arid3a, Cdkn2d,
Gm12887, Plekhb1, Prrc2a, Pds5b, Ptprt, Ptges3, Fnbp4, Kif1a, Slc44a4, Lman1, Rsbn1, Lamb1, Mcu, Hycc2, Acsl4, Hoxa3, Plscr3, Nkain3, Gm10803, Cd200, Arx, Kndc1, Ccdc77, Zfp811, Mfap1b,
Cisd1, Usp10, Slit3, Rps25, Cotl1, Klhl17, Clta, Slco4a1, Mrpl21, Snx16, 3110082J24Rik, Nr6a1, Pcnx4, Hspa12a, Plcd4, Gltp, Gpc4, Hyou1, Zfp382, Tcaim, Plaa, A930003A15Rik, Pagr1a, Meioc, Vps13b,
Rnf123, Gjc2, Srgap3, Riox2, Vrk1, Pou6f1, Zfp787, Herc2, Nav1, Ostm1, Glud1, Glcci1, Ncoa6, Coch, Rab39b, Cep112, Psme1, Smoc2, Slc44a5, Cspp1, Ngef, Lmbrd1, Phlda1, Mphosph9, Peli2,
Gbx1, Tulp3, Edaradd, Gpnmb, Echdc3, Sap30l, Rala, Paqr3, Aasdh, Cnga1, Ido1, 4930523C07Rik, Cdh4, Uevld, Uhrf1, Noct, Micu1, Actc1, Exoc3l4, Ppil3, Polr2a, Bcdin3d, Nap1l2, Pkp4, Uqcc2,
Nckipsd, Zdhhc14, Aph1b, Vwa8, Rnf138rt1, Cnppd1, Morc4, Plbd2, Abhd18, Aif1, Ttc39a, Mff, Taf11, Pign, Phospho1, Card10, Lonrf2, A730071L15Rik, Clec4g, Rras, Lmcd1, Map1lc3b, Fmnl1, Ildr1, Zfp935,
Hmcn1, Ptchd1, Fam193a, Rora, Inpp5e, Hsd17b8, Ube2s, Cdc27, Atp23, Gm16181, Nkain2, Txlng, Trp73, Mycn, P3h1, Nsl1, Nudt12, Akap8l, Sertad1, Paqr8, Xrn1, Rbm18, Cog4, Fam131a, Ca11,
Ptk2b, Tuba8, Col5a3, A2ml1, Gldn, Stard8, Fign, Snx24, Gm7008, Lpin3, Actr6, Gm11037, Zfp866, Pcbp4, Gpx1, Gm10295, Col27a1, Pcdhga1, Yy2, Tbccd1, Zcchc8, Gak, Spata46, Cox5b-ps, Reg4,
Fdft1, Spata25, Psmc3ip, Slc66a3, Fcgbp, Bend7, Mettl24, Morf4l1, Fads3, Hmgxb4, Toe1, Ier2, Ncoa4, Cdhr2, Tnip2, Rgs8, Fhl2, Crocc, Marveld3, Traj52, Pcsk7, Lars2, Tceanc, Ar, E2f4,
Timm50, Syce2, Fgd6, F3, Isl2, Fam241a, Otud1, Gclm, Tom1, Grina, Jpt1, Apool, Tmed2, Myo5b, Gsn, Rnf208, Bicd1, Maskbp3, Usp40, Edil3, Skp1, Alkal1, Ddrgk1, Echdc2, Efemp1,
Pnn, Nfxl1, Birc5, Tert, Amdhd1, Dgka, Fbxw11, Ppm1n, Slc5a10, Smim7, Pcmt1, Wdfy1, 9530068E07Rik, Wdr54, Htra2, Dohh, Cables2, Clcn1, D330020A13Rik, Mrto4, Dpp6, Frg2f1, Rpf2, H2ac13, Ak6,
Krt72, Spx, Unc13d, Cul5, Ndor1, Eva1b, Hpd, Nnt, Lgals12, H2bc12, Prdx4, Tor1b, Prkg2, Napa, Gyg1, Septin9, Suclg1, Spock3, Pkn1, Rps6ka3, Arhgap26, Fbxo39, Lrp11, Trappc6a, Apob,
Cert1, Duxf4, Rnf13, Tomm6, Zkscan5, Pcbd1, Large2, Htr1d, Dnajc17, Nfatc3, Tmem177, Stac2, Fau, Pak3, Nkiras1, Slc12a6, Cln8, Naa15, Zfp94, Mtmr10, Tulp2, Gm9945, Zfp260, Fam171a1, Zfp385c,
Nrcam, Nectin1, Fgfbp3, Acad11, Ptrh1, Tulp4, Pank1, Furin, Ovca2, Mix23, Rpusd4, Uba52, Traf4, B3galt5, Irf2bp1, Bin3, Esrrg, Prrc2b, Col4a5, C1qtnf2, Hmg20b, Prnd, Bphl, Fam135b, Ficd,
Hsd11b1, Wnt11, Gorasp1, Rsf1, Zzef1, Ncam1, Wbp1, Pnma3, Ihh, Rccd1, Chrm2, Fn1, Hdlbp, Barx1, Ube2f, Zbtb40, Cdc37l1, Eef1akmt1, Ykt6, Ly6e, Shprh, Mcub, Cadm4, Kctd17, Celf1,
Polr3h, Uckl1, Abca4, Ccdc88a, Xtbd1, Fundc2, Mtmr9, Mrpl33, Afg1l, Setd5, Arid1b, Rabl3, Adprh, Sync, Trmt1, Dnajc5, Krtdap, Pomgnt2, Slc22a4, Creld2, Tgfbrap1, Spag8, Snip1, BC016579, Slc48a1,
Osbpl2, Zc3h7a, Zbtb46, Wdfy2, Gjd2, Tlk1, Aldh3b3, Zfp105, Gnat1, Eeig2, Zfp758, Adamts12, Rapgef4, Pptc7, Ttl, Cers1, Cyp4f15, Prr23a1, Lysmd3, Hycc1, Snx30, Svop, Incenp, Lrrc56, Sftpb,
Serp2, Prkaa1, Tmem161b, Elac2, Scn2b, Ap2b1, Adamts2, Hcrtr1, Fam78a, Pdcl2, Cops2, Ttc12, Ctps2, Gfra2, Acp4, Hmx3, Apold1, Klc1, Kcna6, Anapc10, Stx4a, Gsdme, Zfp810, Zmym6, Adap1,
Sh3pxd2a, Krt27, Slc25a13, Krt19, Irs2, Uqcc6, Pon3, Wdr12, Vcpip1, Bhlhe23, Rnf146, Rnf34, Zfp560, Vezt, Commd1, Parp10, Spcs3, Zfp788, Tnfrsf19, Purg, Ark2n, Cdsn, Atp2a1, Utp15, Pdcd2,
Npm3, Jph4, Tpst2, Agbl2, Prtn3, Erich2, Fancd2os, Klhl28, Casq2, Ngly1, Rnmt, Piwil1, Kcnmb1, Trpc5, Kif2c, Atxn2l, Exosc7, Crygc, Zdhhc7, Slc16a6, Aldh16a1, Krabd3, Trmt5, Cav3, Crb1,
Usp38, Matn2, Zfp277, A530084C06Rik, Tnik, Tor1aip2, Pgf, Zc3hav1, Clxn, Jakmip2, 4930404H24Rik, Memo1, Hltf, Sh2d1a, Tmem19, Kcnj2, Tmem167b, Tmem50b, Prkch, Mn1, Mpst, Uba1, Vps37b, Arhgef10l, Os9,
P3h2, Shank2, Atp9b, Ctdsp2, Notch1, Zwint, Lrrc24, Camta1, Pfkl, Nobox, Sfrp1, Sstr4, Idh3a, Asap1, Gfpt2, Bloc1s2, Gdi2, Snap29, Rflna, Sdhaf3, Arhgap20, Slc9a1, Lypd10, Ogfod3, Dek,
Camk4, Morc3, Ly6g6f, Gm10959, Cdc6, Smim11, Celsr3, Nrip3, Tmc7, Iqsec1, Dmrtb1, Fam234a, Tafa3, Sds, Grep1, Zranb1, Sec31b, Mtrr, Rad9b, Immp1l, Taar2, Omt2b, Nop9, Otud3, Gas2l3,
Bcar1, Serinc2, Naa16, Kcnh2, Kcna10, Kcnn2, Slc35b2, Ebf4, Rpl22l1, Lmbrd2, Rgs7, Bik, Kash5, Malsu1, Cacna2d2, Col13a1, Fgd3, Mmab, Dll3, Tpmt, Tns4, Zfp354c, Abtb3, Il17re, Lat2,
Irgm1, Tc2n, Haus7, Fasl, Pear1, Sigirr, Slc36a2, Grpel1, Bag2, Gm3264, Pask, Wnt10b, Lcn9, Armcx4, Adcy5, Scgb3a1, Atp6ap1, Edem1, Gm266, Npffr1, Rrp36, Txlna, Fam43a, Ywhab, Ca5a,
Mpp3, Anxa3, Mtnr1a, Wnt16, Pla2g10, Rapgef3, Moap1, Irf5, Zfp219, Gm21974, Yrdc, Ppp2r1a, Mrps6, Fastkd2, Map4k4, Spata13, Sh2d7, Trpc7, Tceal6, Morn5, Rbfox3, Impdh2, Chrna3, Slc25a20, Eny2,
Zfp451, Bpifb4, Sprtn, Gramd1a, Chst15, Atp6v1g2, Cdin1, Mrps18c, Efl1, Sox1, Gpc1, Pnp, Grin2a, Smagp, Myo1e, Tmc6, Gm42688, Arhgap40, Arpc3, Slc36a4, Ccdc157, Zfp507, Ptprf, Gask1a, Cdkn2aip,
Atg2b, Vps18, Igfbp2, Pcif1, Pde7b, Tbc1d10c, Pdcl3, Fam149a, Coq7, Dennd2c, Spcs1, Heg1, Kdm4a, H2ac8, Sulf2, Tubg2, Slc35a2, Prkar2a, Lbp, Mapk4, Alkbh2, Rassf6, Amotl1, Olfm1, Rbp7,
Dph5, Fam120a, Trmt13, Magel2, Mrps17, Myh10, Mcts2, Ppp1r12b, Gzmm, Apoa1, Ccnjl, Sigmar1, Cd8b1, Rnft1, Rsrc2, Cyp2t4, Cd300e, Atp6v1f, Fibcd1, Tmem209, Syt4, Dnm2, Synpo, Zfp324, Akr1b8,
Pigv, Atf5, Asic4, Zfp950, Acvr1b, Rrp15, Tfb1m, Fgf5, Psmb4, Esrp1, Omt2a, Gm20532, Nyap1, Fgfr3, Sell, Tmem88, Garem1, Dpy30, Csmd2, Eif1, Gm20547, Lgals7, Zfp455, Tmem167, Zfp143,
Ccdc87, Chst8, Pdzd4, Met, Spns2, Clcn3, Pigh, Dynlt4, Asb7, Aldh1a2, Nploc4, Ywhah, Ankmy2, Prss16, Tcn2, Ccz1, Corin, Hmgcs2, Lmod1, Abca2, Akp3, Gspt2, Cldn18, Fam169b, Cd274,
Itfg2, Adpgk, Clstn2, Rpl10, Perp, Slc4a1ap, Spry4, Slc19a1, Shisa4, Smad1, Gabbr1, Rtkn, Psrc1, Hmga2, Asb1, Wdr73, Ttc21a, Taldo1, Foxo1, Gm10719, Fam47e, Foxi3, Popdc3, Vipr1, D630011A20Rik,
Prox1, Dip2a, 2310033P09Rik, Ociad1, Phldb3, Rnf17, Tspan12, Rpl37, Ddx50, Camk2d, Wdhd1, Sycp3, Stk10, Reep6, Fhl1, Wfdc15a, Eif1ad, 2610042L04Rik, Pigs, Gm20537, Fsip2, Gabpa, Ccnl1, Wdr37, Gm20503,
Tspan4, Sri, Loxl3, Mitd1, Katnal1, Fam76b, Ucp2, Mier2, Lancl3, Rida, Rhd, Sir2l1, H2-Q7, Mertk, Gpam, Syt12, Col8a1, Lingo1, Slc6a4, Zfp420, Tmem74, Ano7, Pbx3, Kras, Atp13a3,
Mecom, Hacl2, Tardbp, Podnl1, Fam107a, Ankrd63, Katnbl1, Stk35, Zic4, Shfl, Coq5, Mrpl48, Tango2, Tomm22, Gata4, Gjb2, Atxn10, Rfng, Pcolce2, Pax5, Cdk5r1, Ubl3, Slc49a4, Pdha1, Ppm1m,
Figla, Trim50, Prm3, Batf3, Hif1an, Gpatch2l, Fancd2, Ccdc9, Rpe, Polg, Nefl, Ghitm, Tmem131l, Eif3h, Hps6, Zfhx3, Map3k5, Slc25a47, Ublcp1, Kifc3, Tinagl1, Styxl1, Gfus, Saxo2, Fcrl6,
Ect2l, Ctif, Secisbp2l, Ssx2ip, Klk8, Pole3, Lcorl, 9330161L09Rik, Megf6, Mapk8ip1, Trpm7, Nkx3-1, Ucn2, Prkag1, Ern1, Dtnbp1, Ube2v2, Commd3, Msh3, Ogg1, Xkr7, Pofut4, Mrpl15, Trim39, Atmin,
Hoxb5, Ubqln2, Clip3, Ccdc177, Nckap5, Rab7b, Rab33a, Cfap206, Cenpu, Ascl1, Plpp6, Zfp93, Cobl, Cenpa, Pfkm, Pnkd, Micos13, Mrm1, Camkk2, Rpl4, Gfod2, Klhl36, Fbxo48, Mvb12a, B3gnt3,
Ppp1r27, Cobll1, Ppp4c, Mst1, Epm2a, Stk39, Fbll1, Atp5mc1, Fblim1, Lrriq1, Mmp17, Cdk5rap3, Teddm2, Lonp1, Kcnq3, Krt80, Zfp36l2, Arhgap8, Ptx3, Rassf2, Sav1, Slbp, Hoxa6, Psmd4, Pdyn,
Cdk14, Rabepk, Lrp3, Dcph1, Hhex, Erich4, Pithd1, Sox11, Hnrnpu, Gpi1, Slc43a2, Erfe, Bbx, Slain2, Zfp800, Uaca, Rb1, Rfx7, Flywch1, Hoxc4, Mpv17l2, Coq2, Hoxb9, Ttll1, Ndufv2,
Rell2, Tmem26, Mfn1, Arhgap9, Copb2, Saxo6, Rmnd5b, AW551984, Cnep1r1, Nek5, Rassf10, Efnb2, Igfbp6, Ccdc39, Sgo2b, Angel2, Vcan, 4930518I15Rik, Or6b3, Ass1, Lamb3, Tmem87b, Tex10, Thop1, Krtap10-4,
Mtf2, Kctd4, Ube2r2, Cyp7b1, Ctdnep1, Ehmt2, Klhl13, Fbxl13, Yod1, Ube2d2b, Nudt14, Acy3, Rps8, Tmprss13, Prdx2, Ep300, Zfpm1, Tmem63a, Ppia, Ly96, Nampt, Sohlh2, Lbhd2, Dhx8, Ocstamp,
Orai1, Nup50, Gcnt7, Psme2, Prss57, Acan, Epas1, Cldn3, Kcns2, Sf3b4, Spata31d1d, Kcnk15, Vdr, Bcs1l, Larp4b, Slc22a5, Ppp4r2, Pde6d, Tmem41a, Elk4, Chtf8, Limch1, Synpo2, Dph6, Cog7,
Ache, Bacc1, Frem2, C1qtnf5, Elapor2, Gch1, Zfp503, Larp6, Zfp322a, Erc1, Mylk2, Tlcd4, Ndufb10, Cimip3, Nxph3, Cdc42se1, Fndc9, Zfp943, Ccnq, Tcf20, Stag3, Ube2j1, Ldb3, Scg5, Nphp1,
Fam133b, Mettl21a, Apex1, En2, Tdrp, Trp53rka, Mbd2, Cep89, Nudt18, Kat2b, Emc7, Cdca7, Klf3, Arl5c, Siglecl2, Tspan2, Kcnh4, Usp44, Etfbkmt, Paf1, Cd276, Prr5, Sox15, Vash1, Akap5,
Nhej1, Ift70a2, Hhatl, Rps14, Rspo4, Tbck, Dctn6, Katnal2, Ctnnb1, Lin7a, Wdr3, Arhgef15, Tspoap1, Gata3, 4930444P10Rik, Ssrp1, Spic, Pex5l, Ap2m1, Mrps10, Spata32, Bcat1, Commd2, Cep97, Pramel12,
Pdss2, Ccdc28b, Serpinf2, Uqcc3, Cfd, Itpka, Ctsc, Hint1, Ccdc24, Armc12, Bmp2k, Pcp4l1, Trim67, Zfp777, Cap2, Bag1, Mak, Cd37, Mta2, Tent4a, Dhx33, Cd1d2, Irf2bpl, Syn1, Slc25a51,
Mb, Mucl3, Hoxd8, Hoxc9, Col2a1, Pou3f2, Krtap10-34, Fah, Urod, Psmb2, Ndufs2, Tmem68, Lipt1, Dnajb4, Zfp429, Arhgdig, Wdtc1, Rpia, Cdpf1, Pxn, Nfkbia, Snx3, Fes, Wdr59, Rnf166,
Arl3, Ctxn2, Rft1, Sox18, Mtch2, Pcca, Tyw5, Rab11fip3, Lyset, Dnajb11, Adad2, Dapk2, Nptn, Kcnc1, Cenps, Rtcb, H2aj, Gins4, Rps12, Tmem63c, Pf4, Cish, Shisa9, Dpcd, Rcor1,
Sdsl, Pimreg, Gtf2ird2, Rhof, Actr5, Atp5pd, Abt1, Akap9, Tmem196, Cabin1, Pxdc1, Hexa, Lrsam1, Pltp, Aph1c, Cd6, Ticam1, Rnaseh2a, Tmem135, Arhgap6, Nelfcd, Fbxo2, Mzt2, Gorab, Ceacam20,
Mecp2, Rnf103, Vgll2, Lnx2, Mdh2, Tnfaip8l3, Ptbp2, Prrt1, Sun1, Xk, Or1ab2, Dnaaf11, Prss23, Rell1, Orc5, Med26, Tnfaip6, Uqcrc1, Nek9, Pla2g4b, Nagpa, Foxs1, Cdca2, Wnk1, Ap5b1,
Zfp697, Zfp748, Slc30a1, Rasl11a, Hnrnpf, Saal1, Ticrr, Uba2, Rab43, Znhit3, Galnt13, Plekhj1, Ugp2, Hectd1, Usb1, Wdr7, Stkld1, Zfp462, Msrb3, Btbd2, Rbfox2, C2cd3, Exosc3, Cd46, Vars1,
Ldlr, Insyn1, Tmed9, Tfip11, Slc29a4, Efcab6, Ccdc167, Fam13b, H2bc1, Ccdc126, Eif2ak1, Rarres1, Ccdc171, Lrrd1, Adamts18, Stk25, Pcdha11, Slc35e1, Slc6a17, Pip5k1c, Zfp276, Rbpjl, Maneal, Gm136, Cbr1,
Men1, Gm11175, Cpeb1, Gabrr2, Trnau1ap, Blzf1, Emc10, Eogt, Zfp617, Dapk3, Proser3, Zbtb8b, Dynll2, Mt1, Snap23, Drap1, Cntnap5a, Tmem106c, Zfp804b, Ruvbl1, Mapkapk3, Plcxd2, Foxe3, Zfp524, Stk32b,
Crhr2, Foxa1, Gpr161, Wdr43, Ythdf3, Gramd2b, Thbs4, Cfap69, Spc24, Tsg101, Lsm6, Slc5a8, Cpne1, Mfrp, Lamp2, Ppil4, Neto1, Dcaf13, Uxs1, Ankrd50, Ddah2, Gm525, Zfand2a, Atp11a, Acad8,
Zeb1, Kcnip3, Ptpra, Kri1, Mroh1, Nrf1, Pidd1, Cnpy1, Bach2, Dcun1d1, Ero1b, A830005F24Rik, Slc30a10, Mgat4a, C4b, Syce1l, Atp8b1, Frs2, Thoc2l, Prss42, Slc2a6, Ttc27, Smarca1, Crnkl1, Galnt12,
Adra1a, Lbx1, Cops7b, Gbx2, Rhbdf1, C1galt1, Fbxw4, Tfap4, Opa3, Ppp3ca, Sertad3, Drc11l, Qdpr, Ing1, Rpusd3, Mepce, Pura, Cltc, Gm3739, Abcc6, Rnaset2a, Robo2, Tmem63b, Zfp872, Gpr39,
Ino80e, Zfp1008, Ecel1, Slc44a3, Mydgf, Fam181b, Tbx18, Urm1, Myo6, Aicda, Zfp513, Trir, Brf1, Nbr1, Sidt1, Clcf1, Mettl13, Ube2h, Parp3, Pofut1, Bag3, Nkiras2, Tube1, Casp3, Ndufa11,
Adamts7, Atp5po, Atat1, Sugp2, Hs3st4, Ahdc1, Rcor2, Rpl27a, Cux1, Myh9, Sox13, Slc39a2, Brk1, Gmfb, Slc22a15, Lrrc66, Nup205, Mkrn2, Selplg, Vgll3, Myl12b, Gm5447, Dleu7, Sfrp4, Rpp25,
Snhg11, Zfp13, Rpn1, Rad50, Hemk1, Zfp113, Ap2a1, Slc39a13, Tfpi2, Iqcc, Cxcl10, Cfap251, Prkcz, Ark2c, Gria4, Plxna1, Lrp2, Ptpn23, Art4, Rpl18a, Tfb2m, Adgrf2, Isca1, Kcnk16, Crcp,
Nup85, Cops7a, Stat3, Plekha1, Hint2, Vps16, U2af1l4, Daglb, Sema3f, Mt4, Tnfrsf22, Arl5b, Zfp444, Cyp2b10, Serp1, Foxj1, Gria1, Fli1, Ak3, Fam234b, Tpr, Gabra5, Tuba1b, Snn, Hspa1b,
Fam13c, Atp5mc3, Zdhhc16, Tpx2, Rnf145, Or8b12i, Slc9a9, Epb41, Zfp609, 2010315B03Rik, Skic2, Gls2, Rffl, Poglut2, Ciapin1, Dnaaf4, Tinf2, Dyrk1b, Methig1, Gpha2, Sptlc2, Natd1, Arpp19, Pnrc1, Zfp385b,
Sh2d5, Ing3, Tram1, Tpbgl, Pate2, Zfand3, Zdhhc23, Gm11110, Pla2g3, Ncbp3, Trio, Fzd2, Slc22a14, Colec11, Gprin3, Tgfb1i1, Arap3, Vps8, Hnf1a, Anln, Map2k6, Ghr, Npy1r, Tmem98, Aebp1,
Pop5, Mad2l1bp, Cmtr1, Samd12, Foxred1, Gprc5a, Slc25a24, Nrdc, Mettl5, Stambp, Serpinh1, Flii, Pax1, C1d, Cfap184, Prss32, Foxd2, Med19, Rhobtb2, Prrg4, Mcm3ap, Zfp82, Apaf1, Rassf8, Pinlyp,
Bhlhe40, Scap, H2ac6, Ssbp3, Bdp1, Fbxl21, Rbm46, Usp29, Gm9903, Topbp1, Nrbf2, Fam107b, Scaf4, Pclo, Kalrn, Tnfaip2, Ptbp1, Rgs9bp, Hsd17b11, Scoc, Vav1, Kat6b, Cnpy3, Morf4l2, Fundc1,
Usp12, Eda, Tmem54, Htr6, Mcm3, Phactr1, Wbp1l, Mtln, Exosc9, Cfap36, Anapc1, Hoxb3, Manba, Clmn, Lefty1, Fst, Cby1, 6820408C15Rik, Phkg2, Mal, 4930455H04Rik, Abhd12, Arfgef1, Kdm6a, Mzf1,
Ewsr1, Unc5cl, Ankrd1, Six4, Traf3, Slc5a6, St8sia2, Ankrd29, Zfp715, Cbr3, Nexn, Pnck, Abhd14b, Mindy3, Csf3, Sel1l2, Krt26, Plppr4, Magi2, Syngr1, Esyt1, Slc27a5, Nfat5, Clcn4, E130116L18Rik,
Fam117b, Rhox13, Tmem198, Zbtb17, Grip1, Fnip2, Mtfp1, Ndufb7, 3110070M22Rik, Fkbp6, Dpy19l3, Egln1, Trnt1, Ubac2, Cxcl12, E2f6, Sox12, Akap12, Rtel1, Brinp2, Mpo, Atg16l1, Pgap4, Nbeal1, Ascc3,
Mrps9, Depdc7, Ccnj, Lrrc42, Lrrc32, Cpz, Rhbdd1, Zfp663, Sp100, Cd22, Nfatc2, Rab29, Samd11, Srsf1, Fgf13, Ppp1r26, Map3k2, Thrap3, Sgf29, Tmed6, Hes7, Msantd1, Notch4, Cfap97d1, Rps6ka4,
Rrm2b, Grin2d, Btaf1, Pold4, Nol4, Kcnmb4, Nectin2, Klhl14, Deup1, Akap17b, Abca17, Emx2, Ndufb3, Ctdspl2, Dnali1, Krt33b, Rab22a, Glb1l, Jakmip1, Gm3336, Uck2, Nsfl1c, Hoxc5, Wnt2, Cep164,
Tnpo2, Canx, Zyg11a, Med30, Dclk2, Phyhipl, Abhd6, Smtnl2, Ids, Usp13, Dmrta2, Foxo6, Gm20481, Gcnt1, Gmpr, Fkbp2, Tbc1d22a, Zfp696, Mtpn, Ceacam19, Zmiz2, Bloc1s6, Fxyd7, Gjb1, Sfta2,
Fam50a, Lsr, Nbas, Maob, Pkp2, Nip7, Szrd1, Paip2b, Ppp1r7, Kif11, Polr2i, Cacnb2, Slc6a1, Inpp4b, Rasgrp3, Sin3a, Nipsnap3a, Tgfbr2, Ank3, Idnk, Phf3, Mrpl53, Map3k12, Wipf2, Cib1,
Btbd17, Pdlim7, Lrrc41, Lama4, Ogfr, St3gal3, Slpi, Nfkb1, Mrps12, Slc22a12, Snx14, Cald1, Ccdc184, Eef1d, Nipsnap2, Trim66, Dolpp1, Chka, Mttp, Fam90a1b, Oprk1, Slc39a1, Myc, Bank1, Nt5c3,
Frmpd4, Lypla1, Cabp1, 4933430I17Rik, Osgep, Hira, Setd6, Spred2, Adprm, Psmd7, Cox8b, Etfdh, Mdga1, Ehd3, Gpat4, Nek7, Nrn1, Txndc11, Ntng2, Mmgt2, Tex15, Vsnl1, Ncaph, Gm14325, Zfp395,
Vezf1, Pcbp1, Nmrk2, Trim35, Atf7, Zcchc17, Hsf1, Tspyl3, Tom1l1, Ifna11, Edc4, Lrp4, P2ry6, Oxsr1, Nub1, Rbm45, Lyzl4, St6galnac5, Ndufs5, Cnih3, Zbtb2, Aatk, Ppp3r1, Nup43, Rnasek,
Galnt1, Fgf3, Gbp5, Gcfc2, Mnd1, Mrpl17, Snrnp40, Ampd2, Tmem184b, Pcnx2, Svs5, Commd7, Abhd15, Elp4, Hspa8, Il31, Ppp1r3c, Gtpbp6, Cdk12, Itga6, Gm3558, Raver2, Tmem18, H2ac22, Cryba1,
Fzd3, Hap1, Spns3, Rbm17, Lmntd1, Ammecr1l, Sgo2, Spata31d1e, Gpr139, Cavin3, Cldn11, Dicer1, Msl2, 1700013G24Rik, Pou6f2, Jaml, Tom1l2, Thra, Tmem274, Kcnt2, Trmt9b, Clvs1, Lbh, Itfg1, Zfp526

Transcription factor: Tet1 (tet methylcytosine dioxygenase 1)
